cysteine-type aminopeptidase activity
Canis lupus familiaris, Gene Ontology annotations

Catalysis of the hydrolysis of a single N-terminal amino acid residue from a polypeptide chain by a mechanism in which the sulfhydryl group of a cysteine residue at the active center acts as a nucleophile.

Identifier: GO:0070005
Parent terms: is a aminopeptidase activity; is a cysteine-type exopeptidase activity
Aspect: molecular function
Evidence codes: IEA electronic annotation

Genes annotated directly (2):
- BLMH (bleomycin hydrolase): enables, IEA
- ACTMAP (actin maturation protease): enables, IEA
